Organism: Rattus norvegicus
Source: Alliance of Genome Resources disease annotations
Evidence codes: IEA electronic annotation

Associated genes (5):
- Timm13 (translocase of inner mitochondrial membrane 13): implicated via orthology, IEA based on TIM13 (Sce)
- Timm8a1 (translocase of inner mitochondrial membrane 8A1): implicated via orthology, IEA based on TIM8 (Sce), TIMM8A (Hsa), Timm8a1 (Mmu), ddp-1 (Cel)
- Timm8a1-ps1 (translocase of inner mitochondrial membrane 8A1, pseudogene 1): implicated via orthology, IEA based on TIM8 (Sce), ddp-1 (Cel)
- Timm8a2 (translocase of inner mitochondrial membrane 8A2): implicated via orthology, IEA based on TIM8 (Sce), ddp-1 (Cel)
- Timm8b (translocase of inner mitochondrial membrane 8 homolog B): implicated via orthology, IEA based on TIM8 (Sce), ddp-1 (Cel)

Disease: deafness-dystonia-optic neuronopathy syndrome
A mitochondrial metabolism disease that is characterized by hearing loss that begins early in life, problems with movement, impaired vision, and behavior problems, and has material basis in mutations in the TIMM8A gene resulting in abnormal protein transport within the mitochondria.
Identifier: DOID:0050757
Synonyms: DDP; DDS; deafness (DFN-1) dystonia, mental deficiency and blindness; deafness-dystonia-optic atrophy syndrome; deafness dystonia syndrome; Jensen syndrome
Parent terms: is a cortical deafness; is a intellectual disability; is a dementia; is a syndrome; is a dystonia; is a optic atrophy; is a mitochondrial metabolism disease; is a Deaf-Blind Disorders
